Organism: Homo sapiens
Source: Harmonizome dataset HMDB Metabolites of Enzymes
Set type: metabolite
Association: protein-metabolite associations by manual literature curation
Measurement: association by literature curation

Genes (101):
- AASDH (aminoadipate-semialdehyde dehydrogenase)
- ACAA1 (acetyl-CoA acyltransferase 1)
- ACAA2 (acetyl-CoA acyltransferase 2)
- ACAD10 (acyl-CoA dehydrogenase family member 10)
- ACAD11 (acyl-CoA dehydrogenase family member 11)
- ACAD8 (acyl-CoA dehydrogenase family member 8)
- ACAD9 (acyl-CoA dehydrogenase family member 9)
- ACADL (acyl-CoA dehydrogenase long chain)
- ACADM (acyl-CoA dehydrogenase medium chain)
- ACADS (acyl-CoA dehydrogenase short chain)
- ACADSB (acyl-CoA dehydrogenase short/branched chain)
- ACADVL (acyl-CoA dehydrogenase very long chain)
- ACBD3 (acyl-CoA binding domain containing 3)
- ACBD4 (acyl-CoA binding domain containing 4)
- ACBD5 (acyl-CoA binding domain containing 5)
- ACBD6 (acyl-CoA binding domain containing 6)
- ACBD7 (acyl-CoA binding domain containing 7)
- ACOT1 (acyl-CoA thioesterase 1)
- ACOT11 (acyl-CoA thioesterase 11)
- ACOT2 (acyl-CoA thioesterase 2)
- ACOT4 (acyl-CoA thioesterase 4)
- ACOT7 (acyl-CoA thioesterase 7)
- ACOT8 (acyl-CoA thioesterase 8)
- ACOT9 (acyl-CoA thioesterase 9)
- ACOX1 (acyl-CoA oxidase 1)
- ACOX2 (acyl-CoA oxidase 2)
- ACOX3 (acyl-CoA oxidase 3, pristanoyl)
- ACOXL (acyl-CoA oxidase like)
- ACSBG1 (acyl-CoA synthetase bubblegum family member 1)
- ACSBG2 (acyl-CoA synthetase bubblegum family member 2)
- ACSF2 (acyl-CoA synthetase family member 2)
- ACSF3 (acyl-CoA synthetase family member 3)
- ACSL1 (acyl-CoA synthetase long chain family member 1)
- ACSL3 (acyl-CoA synthetase long chain family member 3)
- ACSL4 (acyl-CoA synthetase long chain family member 4)
- ACSL5 (acyl-CoA synthetase long chain family member 5)
- ACSL6 (acyl-CoA synthetase long chain family member 6)
- ACSM1 (acyl-CoA synthetase medium chain family member 1)
- ACSM2A (acyl-CoA synthetase medium chain family member 2A)
- ACSM2B (acyl-CoA synthetase medium chain family member 2B)
- ACSM3 (acyl-CoA synthetase medium chain family member 3)
- ACSM4 (acyl-CoA synthetase medium chain family member 4)
- ACSM5 (acyl-CoA synthetase medium chain family member 5)
- ACSM6 (acyl-CoA synthetase medium chain family member 6)
- AGPAT1 (1-acylglycerol-3-phosphate O-acyltransferase 1)
- AGPAT2 (1-acylglycerol-3-phosphate O-acyltransferase 2)
- AGPAT3 (1-acylglycerol-3-phosphate O-acyltransferase 3)
- AGPAT4 (1-acylglycerol-3-phosphate O-acyltransferase 4)
- AGPAT5 (1-acylglycerol-3-phosphate O-acyltransferase 5)
- ALDH6A1 (aldehyde dehydrogenase 6 family member A1)
- AWAT1 (acyl-CoA wax alcohol acyltransferase 1)
- AWAT2 (acyl-CoA wax alcohol acyltransferase 2)
- BAAT (bile acid-CoA:amino acid N-acyltransferase)
- BCKDHA (branched chain keto acid dehydrogenase E1 subunit alpha)
- BCKDHB (branched chain keto acid dehydrogenase E1 subunit beta)
- BRD1 (bromodomain containing 1)
- DBI (diazepam binding inhibitor, acyl-CoA binding protein)
- DBT (dihydrolipoamide branched chain transacylase E2)
- DGAT1 (diacylglycerol O-acyltransferase 1)
- DGAT2 (diacylglycerol O-acyltransferase 2)
- DGAT2L6 (diacylglycerol O-acyltransferase 2 like 6)
- ECI2 (enoyl-CoA delta isomerase 2)
- FABP2 (fatty acid binding protein 2)
- FABP3 (fatty acid binding protein 3)
- FAR1 (fatty acyl-CoA reductase 1)
- FAR2 (fatty acyl-CoA reductase 2)
- GCDH (glutaryl-CoA dehydrogenase)
- GLYAT (glycine-N-acyltransferase)
- GLYATL1 (glycine-N-acyltransferase like 1)
- GLYATL2 (glycine-N-acyltransferase like 2)
- GNPAT (glyceronephosphate O-acyltransferase)
- GPAM (glycerol-3-phosphate acyltransferase, mitochondrial)
- GPAT2 (glycerol-3-phosphate acyltransferase 2, mitochondrial)
- GPAT3 (glycerol-3-phosphate acyltransferase 3)
- GPAT4 (glycerol-3-phosphate acyltransferase 4)
- HADHA (hydroxyacyl-CoA dehydrogenase trifunctional multienzyme complex subunit alpha)
- HADHB (hydroxyacyl-CoA dehydrogenase trifunctional multienzyme complex subunit beta)
- IVD (isovaleryl-CoA dehydrogenase)
- LCLAT1 (lysocardiolipin acyltransferase 1)
- LIPC (lipase C, hepatic type)
- LPCAT1 (lysophosphatidylcholine acyltransferase 1)
- LPCAT3 (lysophosphatidylcholine acyltransferase 3)
- LPCAT4 (lysophosphatidylcholine acyltransferase 4)
- MECR (mitochondrial trans-2-enoyl-CoA reductase)
- MOGAT1 (monoacylglycerol O-acyltransferase 1)
- MOGAT2 (monoacylglycerol O-acyltransferase 2)
- MOGAT3 (monoacylglycerol O-acyltransferase 3)
- NUDT7 (nudix hydrolase 7)
- PECR (peroxisomal trans-2-enoyl-CoA reductase)
- PPARA (peroxisome proliferator activated receptor alpha)
- PPARD (peroxisome proliferator activated receptor delta)
- PPARG (peroxisome proliferator activated receptor gamma)
- SCD (stearoyl-CoA desaturase)
- SLC27A1 (solute carrier family 27 member 1)
- SLC27A2 (solute carrier family 27 member 2)
- SLC27A3 (solute carrier family 27 member 3)
- SLC27A4 (solute carrier family 27 member 4)
- SLC27A5 (solute carrier family 27 member 5)
- SOAT1 (sterol O-acyltransferase 1)
- SOAT2 (sterol O-acyltransferase 2)
- TRMO (tRNA methyltransferase O)

Gene list: 2-Methylbutyryl-CoA
Link: http://www.hmdb.ca/metabolites/HMDB01041
